GO term: regulation of tissue remodeling
Species: Gallus gallus
Database: Gene Ontology annotations
Description: Any process that modulates the frequency, rate, or extent of tissue remodeling.
Identifier: GO:0034103
Synonyms: regulation of tissue remodelling
Parent terms: is a regulation of multicellular organismal process
Regulates: regulates tissue remodeling
Child terms with annotated genes: negative regulation of tissue remodeling (9); regulation of bone remodeling (20); regulation of blood vessel remodeling (1); regulation of connective tissue replacement (2)
Aspect: biological process
Evidence codes: IEA electronic annotation

Genes annotated directly (3):
- GPNMB (glycoprotein nmb): involved in, IEA
- HAND2 (heart and neural crest derivatives expressed 2): involved in, IEA
- DDR2 (discoidin domain receptor tyrosine kinase 2): involved in, IEA

Further genes annotated to more specific terms (23):
A0A8V0YBI2, LEPR, GATA4, S1PR1, SUCO, DEF8, DLK1, MC4R, ABI3BP, SYK, GREM1, GPR137B, BCR, TNFSF11, ITGB1, DCSTAMP, CARTPT, TNFRSF11A, SFRP1, SIGLEC15, INPP5D, LOC100859819, PDK4
